Organism: Xenopus tropicalis
Source: Gene Ontology annotations
Aspect: biological process
Evidence codes: IEA electronic annotation; ISS sequence or structural similarity

Genes annotated directly (4):
- ctu1 (cytosolic thiouridylase subunit 1): acts upstream of or within, IEA; ISS
- ctu2 (cytosolic thiouridylase subunit 2): acts upstream of or within, IEA; ISS
- mocs3 (molybdenum cofactor synthesis 3): acts upstream of or within, IEA
- urm1 (ubiquitin related modifier 1): acts upstream of or within, IEA

Further genes annotated to more specific terms (2):
- mpst (mercaptopyruvate sulfurtransferase)
- trmu

GO term: tRNA thio-modification
The addition a sulfur atom to a nucleotide in a tRNA molecule.
Identifier: GO:0034227
Synonyms: tRNA thiolation
Parent terms: is a tRNA modification
Child terms with annotated genes: tRNA wobble position uridine thiolation (5); mitochondrial tRNA thio-modification (1)
